# ribonuclease iii complex

Organism: Homo sapiens
Source: Harmonizome dataset COMPARTMENTS Text-mining Protein Localization Evidence Scores
Set type: cellular component
Association: protein-cellular component associations from automated text-mining of biomedical literature
Measurement: association by text-mining

A protein complex which is capable of ribonuclease III activity. (Gene Ontology, GO_1903095)

Genes (32):
DGCR8, DROSHA, DDX5, DICER1, MIR21, XPO5, TARBP1, DCAF12, DDX17, MIR22, AGO2, XRN2, PHAX, OXA1L, VMP1, DDX19B, NEUROG2, FOXN1, MIR146A, MIR145, TARBP2, PDCD4, HAT1, ILF3, AGO1,
DHX9, AIRE, SMAD3, LRRK2, TARDBP, RNASEH2A, ELAVL1
